Organism: Sus scrofa
Source: Gene Ontology annotations
Aspect: biological process
Evidence codes: IBA biological aspect of ancestor

Genes annotated directly (1):
- RB1CC1 (RB1 inducible coiled-coil 1): involved in, IBA

GO term: ribophagy
The selective degradation of mature ribosomes by macroautophagy.
Identifier: GO:0034517
Parent terms: is a macroautophagy
